Organism: Homo sapiens
Source: Enrichr library lncHUB lncRNA Co-Expression
Set type: genes whose expression correlates most with the named gene across public RNA-seq samples
Resource: https://amp.pharm.mssm.edu/lnchub/

Genes (100):
- DNAH14 (dynein axonemal heavy chain 14)
- SPMIP2 (sperm microtubule inner protein 2)
- VMP1 (vacuole membrane protein 1)
- PRPH2 (peripherin 2)
- C11orf65 (chromosome 11 open reading frame 65)
- ADAM20 (ADAM metallopeptidase domain 20)
- LACTBL1 (lactamase beta like 1)
- POU5F2 (POU domain class 5, transcription factor 2)
- ANKRD36C (ankyrin repeat domain 36C)
- SPDYE5 (speedy/RINGO cell cycle regulator family member E5)
- PPEF2 (protein phosphatase with EF-hand domain 2)
- ACTR3C (actin related protein 3C)
- N4BP2L2 (NEDD4 binding protein 2 like 2)
- RP1L1 (RP1 like 1)
- IMPG1 (interphotoreceptor matrix proteoglycan 1)
- RRH (retinal pigment epithelium-derived rhodopsin homolog)
- RC3H1 (ring finger and CCCH-type domains 1)
- WDR74 (WD repeat domain 74)
- CCDC7 (coiled-coil domain containing 7)
- KCNV2 (potassium voltage-gated channel modifier subfamily V member 2)
- MAP3K2 (mitogen-activated protein kinase kinase kinase 2)
- RS1 (retinoschisin 1)
- SPATA31G1 (SPATA31 subfamily G member 1)
- INO80D (INO80 complex subunit D)
- CDR1 (cerebellar degeneration related 1)
- UBN2 (ubinuclein 2)
- SLC9C1 (solute carrier family 9 member C1)
- DIP2C-AS1 (DIP2C antisense RNA 1)
- PDE6H (phosphodiesterase 6H)
- PBOV1 (prostate and breast cancer overexpressed 1)
- SHPRH (SNF2 histone linker PHD RING helicase)
- GPR82 (G protein-coupled receptor 82)
- CABP5 (calcium binding protein 5)
- MAP7D2 (MAP7 domain containing 2)
- FSIP2 (fibrous sheath interacting protein 2)
- ZNF460 (zinc finger protein 460)
- LRIT1 (leucine rich repeat, Ig-like and transmembrane domains 1)
- TAS2R50 (taste 2 receptor member 50)
- HAPSTR1 (HUWE1 associated protein modifying stress responses)
- OPN1MW3 (opsin 1, medium wave sensitive 3)
- PDE6A (phosphodiesterase 6A)
- ANKRD36 (ankyrin repeat domain 36)
- TAS2R31 (taste 2 receptor member 31)
- ZBTB37 (zinc finger and BTB domain containing 37)
- NEBL (nebulette)
- SPDYE16 (speedy/RINGO cell cycle regulator family member E16)
- TAS2R30 (taste 2 receptor member 30)
- GGTLC3 (gamma-glutamyltransferase light chain family member 3)
- TULP1 (TUB like protein 1)
- TAS2R4 (taste 2 receptor member 4)
- GPR52 (G protein-coupled receptor 52)
- ZNF805 (zinc finger protein 805)
- ZNF611 (zinc finger protein 611)
- PDC (phosducin)
- MAK (male germ cell associated kinase)
- CPLX4 (complexin 4)
- GCNT7 (glucosaminyl (N-acetyl) transferase family member 7)
- ARR3 (arrestin 3)
- ZNF124 (zinc finger protein 124)
- RHO (rhodopsin)
- SAMD7 (sterile alpha motif domain containing 7)
- SAG (S-antigen visual arrestin)
- DSPP (dentin sialophosphoprotein)
- PDE6G (phosphodiesterase 6G)
- OPN1LW (opsin 1, long wave sensitive)
- NFAT5 (nuclear factor of activated T cells 5)
- OCLM
- TAS2R20 (taste 2 receptor member 20)
- RBP3 (retinol binding protein 3)
- TAS2R3 (taste 2 receptor member 3)
- RCVRN (recoverin)
- CPLANE1 (ciliogenesis and planar polarity effector complex subunit 1)
- SFT2D2 (SFT2 domain containing 2)
- BRWD1 (bromodomain and WD repeat domain containing 1)
- TAS2R13 (taste 2 receptor member 13)
- FAM186A (family with sequence similarity 186 member A)
- ZBTB20 (zinc finger and BTB domain containing 20)
- PHC3 (polyhomeotic homolog 3)
- NOTCH2NLA (notch 2 N-terminal like A)
- TAS2R46 (taste 2 receptor member 46)
- PRSS48 (serine protease 48)
- OPN1MW (opsin 1, medium wave sensitive)
- ZNF283 (zinc finger protein 283)
- ANKAR (ankyrin and armadillo repeat containing)
- TAS2R19 (taste 2 receptor member 19)
- GDAP2 (ganglioside induced differentiation associated protein 2)
- SPDYE1 (speedy/RINGO cell cycle regulator family member E1)
- RAX2 (retina and anterior neural fold homeobox 2)
- GUCA1B (guanylate cyclase activator 1B)
- NRL (neural retina leucine zipper)
- GNAT1 (G protein subunit alpha transducin 1)
- AIPL1 (AIP like 1 HSP90 co-chaperone)
- CRX (cone-rod homeobox)
- ANKRD61 (ankyrin repeat domain 61)
- DGKH (diacylglycerol kinase eta)
- CCDC144A (coiled-coil domain containing 144A)
- TYW5 (tRNA-yW synthesizing protein 5)
- MBD5 (methyl-CpG binding domain protein 5)
- ANKRD36B (ankyrin repeat domain 36B)
- OPN1MW2 (opsin 1, medium wave sensitive 2)

Set: WWC2-AS1
